chondrodysplasia with joint dislocations gPAPP type
Mus musculus, Rat Genome Database disease ontology annotations

An osteochondrodysplasia characterized by prenatal onset of disproportionate short stature, shortening of the limbs, joint hyperlaxity and/or dislocations, micrognathia, cleft palate, brachydactyly, short metacarpals, supernumerary carpal ossification centers and dysmorphic facial features that has material basis in homozygous or compound heterozygous mutation in the IMPAD1 gene on chromosome 8q12.

Identifier: DOID:0112224
Synonyms: BPNT2-RELATED CONDITION; GPAPP deficiency
Parent terms: is a autosomal recessive disease; is a osteochondrodysplasia; is a Joint Instability
Evidence codes: IAGP association of genotype and phenotype; ISO sequence orthology

Genes annotated directly (1):
- Bpnt2 (3'(2'), 5'-bisphosphate nucleotidase 2): IAGP from MouseDO; ISO from OMIM; ISO from ClinVar PMID:25741868
